Organism: Homo sapiens
Source: Enrichr library Reactome 2022
Set type: genes taking part in a curated pathway
Resource: https://reactome.org/download-data

Genes (27):
MLST8, HSP90AA1, PKN1, CALM1, AKT1, VAV2, JUP, RNASE1, PKN2, ARHGEF7, HOXC13, CDH5, TRIB3, NANOS3, AKT3, MAPKAP1, CTNNB1, RICTOR, THEM4, MTOR, PRR5, VAV3, CTNNA1, CAV1, VAV1,
PDPK1, AKT2

Set: VEGFR2 Mediated Vascular Permeability R-HSA-5218920
